GO term: nucleotide binding
Species: Aspergillus nidulans FGSC A4
Database: Gene Ontology annotations
Description: Binding to a nucleotide, any compound consisting of a nucleoside that is esterified with (ortho)phosphate or an oligophosphate at any hydroxyl group on the ribose or deoxyribose.
Identifier: GO:0000166
Parent terms: is a nucleoside phosphate binding; is a heterocyclic compound binding
Child terms with annotated genes: purine nucleotide binding (701); cyclic nucleotide binding (1); ribonucleotide binding (648); flavin adenine dinucleotide binding (239)
Aspect: molecular function
Further genes annotated only to more specific terms: 712
Evidence codes: IEA electronic annotation

Genes annotated directly: enables, IEA (251):
ANIA_06614, ANIA_06512, ANIA_05483, bck1, ANIA_10757, ANIA_03073, ANIA_06651, ANIA_05092, ANIA_07321, ANIA_09436, ANIA_02256, ANIA_07103, ANIA_10193, ANIA_08941, ANIA_10367, ANIA_03117, ANIA_01255, kipB, ANIA_00133, ANIA_09157, ANIA_01710, ANIA_01014, ANIA_06007, ANIA_05815, ANIA_04690,
ANIA_01097, ANIA_04462, ANIA_07325, ANIA_03721, ANIA_03329, pmr1, ANIA_04432, ANIA_04935, ANIA_08642, ANIA_05728, ANIA_08957, ANIA_10794, imeB, ANIA_02973, ANIA_04563, ANIA_05168, ANIA_10194, ANIA_01913, ANIA_05662, ANIA_00225, ANIA_01628, ANIA_08830, ANIA_04189, ANIA_03505, ANIA_07538,
ANIA_05088, ANIA_01237, ANIA_07185, mph1, ANIA_09342, ANIA_00404, ANIA_10755, ANIA_06436, ANIA_07479, ANIA_00036, ANIA_08224, ANIA_05623, ANIA_06085, ANIA_03124, ANIA_02827, ANIA_06368, ANIA_03865, ANIA_05343, ANIA_00428, ANIA_07729, ANIA_00705, ANIA_10195, ANIA_06642, ANIA_05999, ANIA_02866,
ANIA_04717, ANIA_07678, ste7, ANIA_10019, ANIA_02269, ANIA_07676, ANIA_08261, ala1, ANIA_07104, uncB, ANIA_02255, pol2, ANIA_06707, ANIA_05529, ANIA_04789, ANIA_03608, ANIA_09164, ANIA_10937, pmcA, ANIA_06402, ANIA_06700, ANIA_04412, ANIA_03811, pmcC, plkA,
ANIA_05425, ANIA_07000, chl1, ANIA_08150, ANIA_05839, hmt1, ANIA_10707, ANIA_00894, ANIA_10043, ANIA_04114, drs1, ANIA_08864, ANIA_06488, ANIA_06585, ANIA_11125, ANIA_10353, ANIA_03970, ANIA_02208, ANIA_10731, ANIA_04086, ANIA_06367, ANIA_03110, ANIA_03824, ANIA_03702, ANIA_01380,
sskB, kin1, ANIA_05514, ANIA_01139, ANIA_07737, kipA, ANIA_02378, ANIA_00318, ANIA_06779, ANIA_01485, ANIA_02021, ANIA_00114, ANIA_02087, ANIA_07353, pmcB, ANIA_05827, ANIA_01956, atrF, ANIA_11110, ANIA_10393, ANIA_06126, ANIA_11009, ANIA_10982, ANIA_06339, ade1,
ANIA_01240, ANIA_03797, pkaA, ANIA_09092, ANIA_06526, ANIA_08190, ctpA, ANIA_07695, ANIA_07839, ANIA_05743, kfsA, ANIA_06875, ANIA_10188, erdS, adB, dhh1, ANIA_02927, ANIA_11032, ANIA_05211, ANIA_02150, ANIA_00855, ANIA_07537, ANIA_00057, ANIA_07563, ANIA_10656,
ANIA_00015, ANIA_08201, ANIA_04091, ANIA_04380, ANIA_03524, ANIA_00119, ANIA_04721, ANIA_05757, ANIA_03952, ANIA_04187, ANIA_03626, ANIA_08827, ANIA_10475, ANIA_00936, ANIA_09344, ANIA_02766, ANIA_04749, ANIA_10362, cpcC, ANIA_02013, ANIA_02482, ANIA_05194, ANIA_03065, ANIA_00948, ANIA_08892,
pkcA, ANIA_01256, ANIA_04859, ANIA_00561, schA, ANIA_05123, ANIA_05984, ANIA_06508, ANIA_04032, ANIA_00771, ANIA_04315, ANIA_04936, ANIA_03247, ANIA_08751, ANIA_08867, ANIA_02739, ANIA_02858, ANIA_02278, ANIA_10949, ANIA_07156, ANIA_08344, ANIA_04279, ANIA_01178, uncA, ANIA_08800,
ANIA_02210, ANIA_10325, ANIA_03535, mpkB, ANIA_05973, dps1, ANIA_03333, ANIA_01024, ANIA_05001, ANIA_00637, pxa1, ANIA_05643, ANIA_06112, ANIA_10677, ANIA_00988, ANIA_06253, ANIA_01363, ANIA_06369, ANIA_08813, ANIA_02011, mdr2, ANIA_05759, ANIA_06237, ANIA_02138, ANIA_01174,
ANIA_08812
